Organism: Homo sapiens
Source: Harmonizome dataset HMDB Metabolites of Enzymes
Set type: metabolite
Association: protein-metabolite associations by manual literature curation
Measurement: association by literature curation

Genes (39):
- GPAA1 (glycosylphosphatidylinositol anchor attachment 1)
- PIGA (phosphatidylinositol glycan anchor biosynthesis class A)
- B3GNT5 (UDP-GlcNAc:betaGal beta-1,3-N-acetylglucosaminyltransferase 5)
- PLEKHA8P1 (pleckstrin homology domain containing A8 pseudogene 1)
- PLEKHA8 (pleckstrin homology domain containing A8)
- PIGU (phosphatidylinositol glycan anchor biosynthesis class U)
- PIGT (phosphatidylinositol glycan anchor biosynthesis class T)
- PIGN (phosphatidylinositol glycan anchor biosynthesis class N)
- CD1E (CD1e molecule)
- PIGZ (phosphatidylinositol glycan anchor biosynthesis class Z (Gwada blood group))
- GBA2 (glucosylceramidase beta 2)
- PIGB (phosphatidylinositol glycan anchor biosynthesis class B)
- PIGX (phosphatidylinositol glycan anchor biosynthesis class X)
- PIGK (phosphatidylinositol glycan anchor biosynthesis class K)
- CD1C (CD1c molecule)
- PIGW (phosphatidylinositol glycan anchor biosynthesis class W)
- CPTP (ceramide-1-phosphate transfer protein)
- PIGS (phosphatidylinositol glycan anchor biosynthesis class S)
- PIGV (phosphatidylinositol glycan anchor biosynthesis class V)
- GLTP (glycolipid transfer protein)
- PIGH (phosphatidylinositol glycan anchor biosynthesis class H)
- NPC2 (NPC intracellular cholesterol transporter 2)
- PIGP (phosphatidylinositol glycan anchor biosynthesis class P)
- PIGC (phosphatidylinositol glycan anchor biosynthesis class C)
- CD1B (CD1b molecule)
- PIGL (phosphatidylinositol glycan anchor biosynthesis class L)
- CD1D (CD1d molecule)
- PIGG (phosphatidylinositol glycan anchor biosynthesis class G (EMM blood group))
- PIGQ (phosphatidylinositol glycan anchor biosynthesis class Q)
- GLTPD2 (glycolipid transfer protein domain containing 2)
- GBGT1 (globoside alpha-1,3-N-acetylgalactosaminyltransferase 1 (FORS blood group))
- B3GALT5 (beta-1,3-galactosyltransferase 5)
- GM2A (ganglioside GM2 activator)
- PIGM (phosphatidylinositol glycan anchor biosynthesis class M)
- PIGF (phosphatidylinositol glycan anchor biosynthesis class F)
- PIGY (phosphatidylinositol glycan anchor biosynthesis class Y)
- LBP (lipopolysaccharide binding protein)
- PIGO (phosphatidylinositol glycan anchor biosynthesis class O)
- CD1A (CD1a molecule)

Gene list: Ganglioside GT3 (d18:1/18:1(9Z))
Link: http://www.hmdb.ca/metabolites/HMDB12072
